# male meiosis chromosome separation

Organism: Caenorhabditis elegans
Source: Gene Ontology annotations
Aspect: biological process
Evidence codes: IMP mutant phenotype

The process in which paired chromosomes are physically detached from each other during male meiosis.

Genes annotated directly (1):
- spe-6 (Serine/threonine-protein kinase spe-6): involved in, IMP PMID:8417991

Identifier: GO:0051308
Synonyms: chromosome separation during male meiosis; male meiosis chromosome resolution
Parent terms: is a male meiosis chromosome segregation; is a meiotic chromosome separation
